resistance to chemicals: increased (buten-2-one)
Saccharomyces cerevisiae S288C, Saccharomyces Genome Database phenotype annotations

Parent terms: is a resistance to chemicals: increased

Genes whose perturbation gives this phenotype (2):
- OYE2 (NADPH dehydrogenase): overexpression, classical genetics PMID:16820484
- OYE3 (NADPH dehydrogenase): overexpression, classical genetics PMID:16820484
